Disease: Progressive Encephalopathy, with or without Lipodystrophy
Species: Homo sapiens
Database: Rat Genome Database disease ontology annotations
Description: Progressive encephalopathy with or without lipodystrophy is a severe neurodegenerative disorder characterized by developmental regression of motor and cognitive skills in the first years of life, often leading to death in the first decade.
Identifier: DOID:9007902
Synonyms: PELD
Parent terms: is a lipodystrophy; is a brain disease
Evidence codes: IAGP association of genotype and phenotype

Genes annotated directly (1):
- BSCL2 (BSCL2 lipid droplet biogenesis associated, seipin): IAGP from OMIM
